Organism: Gallus gallus
Source: Gene Ontology annotations
Aspect: biological process
Evidence codes: IEA electronic annotation

Genes annotated directly (1):
- TNFRSF21 (TNF receptor superfamily member 21): involved in, IEA

GO term: negative regulation of interleukin-5 production
Any process that stops, prevents, or reduces the frequency, rate, or extent of interleukin-5 production.
Identifier: GO:0032714
Synonyms: down regulation of interleukin-5 production; down-regulation of interleukin-5 production; downregulation of interleukin-5 production; negative regulation of IL-5 production
Parent terms: is a negative regulation of cytokine production; is a regulation of interleukin-5 production
Regulates: negatively regulates interleukin-5 production
